Transcription factor: MDN1 (midasin AAA ATPase 1)
Species: Homo sapiens
Database: TransmiR v3, ChIP-seq

Level 2: binding at a promoter supported by high-throughput data (1):
- hsa-mir-4485
